WDR47 (Homo sapiens): relations recorded in MSigDB transcription factor motif sets

WDR47 has its expression controlled by AR; ATF2; CDX2; LEF1; MYOD1; NF1; NFIL3; PAX4; POU2F1; RFX1; TCF3.